GO term: lipid transport across blood-brain barrier
Species: Bos taurus
Database: Gene Ontology annotations
Description: The directed movement of lipid molecules passing through the blood-brain barrier.
Identifier: GO:1990379
Synonyms: lipid transport across blood brain barrier
Parent terms: is a lipid transport; is a transport across blood-brain barrier
Aspect: biological process
Evidence codes: IEA electronic annotation

Genes annotated directly (3):
- FABP5 (fatty acid binding protein 5): involved in, IEA
- MFSD2A (MFSD2 lysolipid transporter A, lysophospholipid): involved in, IEA
- SLC27A1 (solute carrier family 27 member 1): involved in, IEA
